GO term: positive regulation of ERAD pathway
Species: Caenorhabditis elegans
Database: Gene Ontology annotations
Description: Any process that activates or increases the frequency, rate or extent of ERAD pathway.
Identifier: GO:1904294
Synonyms: positive regulation of endoplasmic reticulum-associated degradation; up regulation of endoplasmic reticulum-associated degradation; up regulation of ERAD pathway; up-regulation of endoplasmic reticulum-associated degradation; up-regulation of ERAD pathway; upregulation of endoplasmic reticulum-associated degradation
Parent terms: is a positive regulation of proteasomal protein catabolic process; is a regulation of ERAD pathway; is a positive regulation of response to endoplasmic reticulum stress
Regulates: positively regulates ERAD pathway
Aspect: biological process
Evidence codes: IBA biological aspect of ancestor; IEA electronic annotation; IMP mutant phenotype

Genes annotated directly (4):
- atx-3 (Ataxin-3 homolog): involved in, IBA
- cni-1 (Protein cornichon homolog 1): involved in, IMP (has input glr-1) PMID:24094107
- Y59C2A.2 (Membralin;TMV resistance protein N-like): involved in, IBA
- ZC13.1 (RING-type domain-containing protein): involved in, IEA
